TBP-class protein binding
Bos taurus, Gene Ontology annotations

Binding to a member of the class of TATA-binding proteins (TBP), including any of the TBP-related factors (TRFs).

Identifier: GO:0017025
Parent terms: is a general transcription initiation factor binding
Aspect: molecular function
Evidence codes: IBA biological aspect of ancestor; IEA electronic annotation; ISS sequence or structural similarity

Genes annotated directly (4):
- BRF2 (BRF2 RNA polymerase III transcription initiation factor subunit): enables, IBA
- GTF2B (general transcription factor IIB): enables, IEA; IBA
- NACA (nascent polypeptide associated complex subunit alpha): enables, ISS
- TAF12 (TATA-box binding protein associated factor 12): enables, IBA

Genes annotated directly: enables, IEA (10):
BRF1, BTAF1, CAND2, ESR1, GTF2A1, GTF2A2, NR3C1, RUVBL1, RUVBL2, TAF1
